# Warburg micro syndrome

Organism: Homo sapiens
Source: Enrichr library Rare Diseases GeneRIF ARCHS4 Predictions
Set type: genes associated with a disease
Resource: https://www.ncbi.nlm.nih.gov/gene/about-generif

Genes (200):
ABCA7 ABTB1 AC007016.3 AC093642.5 AFF4 AKAP8L AKT1S1 ALCAM ALDH1L2 AMBRA1 ANKRD52 ARAP1 ARFGAP1 ARHGEF11 ATG2A ATG9A ATP6V1B2 ATRN ATXN2L BAG6 BAZ2A BCL2L1 BRPF3 C6orf89 CABIN1
CAMTA2 CARM1 CAST CD46 CD59 CDC34 CDC42BPA CDC42BPG CDK13 CEACAM3 CER1 CIC CLTC CMTM4 CNOT3 COPG1 CPE CPNE3 CREB3L2 CUL7 CXADRP3 CYP46A1 DMTN DUSP5P1 EDEM3
EIF4G2 ELL2 ERF ERMAP ERO1B FAM157A FBRS FICD FKBP8 FKBP9 FOXO4 FURIN G6PC2 GAK GBF1 GNB2 GOLGA3 GOLGA5 GPR107 HDLBP HERPUD1 HIRA HMGXB3 IGF2R INPPL1
INS IQGAP1 ISY1-RAB43 ITCH KDM5C KHNYN KIF13A KMT2B LAMP1 LARP1 LASP1 LRIG3 LRP10 LRP11 MAP2K3 MGRN1 MIMS2 MINK1 MORF4L2 MTMR3 MYH9 NATD1 NCKAP1 NDEL1 NDST1
NFE2L1 NMNAT1P3 NOMO2 NPC1 NPTN NUDT4 OR2W3 OSBP OSBP2 P4HA2 PACS1 PACSIN2 PALLD PAM PAPSS2 PATL1 PBX2 PCDHA3 PCSK2 PGAP6 PHC2 PHOSPHO1 PICALM PIP4K2C PLXNB2
POFUT2 PPP1R12C PRKAR1A PSME4 PTPN23 PXN QPCT R3HDM4 RAB11FIP5 RAB7A RARA RBM38 RNF10 RNF6 RP11-123C5.5 RP11-134E15.1 RP11-173E2.1 RP11-206L10.2 RP11-777F6.3 SBNO2 SCAF1 SCG5 SEC24A SEC24D SEC31A
SEL1L SEMA3E SERINC1 SH3BP5L SLC12A4 SLC30A8 SLC35F3 SLC35F5 SLC39A7 SLC6A6 SLC6A9 STK40 SUPT6H SZT2 TAOK2 TECPR2 TFE3 TGOLN2 TLN1 TMBIM6 TMED10 TMED10P1 TMED10P2 TMED5 TMEM127
TMEM184B TMEM63B TRAPPC14 TRIP12 TSC22D2 UBE2H UBR4 UPF1 VASP VN1R12P VPS37C WASHC2C WDR26 WDR81 WDTC1 WFS1 XPO6 ZDHHC18 ZDHHC5 ZER1 ZNF516 ZNF571 ZNF592 ZNF865 ZSWIM8
